microRNA set: RPL4
Species: Homo sapiens
Database: miEAA, miRTarBase mature

microRNAs (26):
hsa-let-7a-5p, hsa-miR-1180-3p, hsa-miR-1237-3p, hsa-miR-1260b, hsa-miR-16-5p, hsa-miR-186-5p, hsa-miR-193b-5p, hsa-miR-3170, hsa-miR-324-3p, hsa-miR-330-5p, hsa-miR-3691-3p, hsa-miR-423-3p, hsa-miR-4438, hsa-miR-454-3p, hsa-miR-4731-5p, hsa-miR-501-3p, hsa-miR-502-3p, hsa-miR-562, hsa-miR-5695, hsa-miR-5697, hsa-miR-652-3p, hsa-miR-6855-5p, hsa-miR-7151-3p, hsa-miR-7155-5p, hsa-miR-744-5p,
hsa-miR-767-5p
